# congenital disorder of glycosylation type IIf

Organism: Danio rerio
Source: Alliance of Genome Resources disease annotations
Evidence codes: IEA electronic annotation

A congenital disorder of glycosylation type II that has material basis in an autosomal recessive mutation of the SLC35A1 gene on chromosome 6q15.

Associated genes (1):
- slc35a1 (solute carrier family 35 member A1): implicated via orthology, IEA based on SLC35A1 (Hsa)

Identifier: DOID:0070258
Synonyms: carbohydrate deficient glycoprotein syndrome type IIf; CDG2F; CDG IIF; CDGIIF; CMP-sialic acid transporter deficiency; congenital disorder of glycosylation type 2F
Parent terms: is a congenital disorder of glycosylation type II; is a autosomal recessive disease
